ventral spinal cord interneuron fate commitment
Rattus norvegicus, Gene Ontology annotations

The process in which the developmental fate of a cell becomes restricted such that it will develop into a ventral spinal cord interneuron. Ventral spinal cord interneurons are cells located in the ventral portion of the spinal cord that transmit signals between sensory and motor neurons and are required for reflexive responses.

Identifier: GO:0060579
Parent terms: is a neuron fate commitment; is a cell fate commitment involved in pattern specification; part of spinal cord dorsal/ventral patterning; part of ventral spinal cord interneuron differentiation
Child terms with annotated genes: ventral spinal cord interneuron specification (5); ventral spinal cord interneuron fate determination (1)
Aspect: biological process
Evidence codes: IEA electronic annotation; ISO sequence orthology; ISS sequence or structural similarity

Genes annotated directly (3):
- Ascl1 (achaete-scute family bHLH transcription factor 1): involved in, ISS; IEA; ISO
- Foxn4 (forkhead box N4): involved in, IEA; ISO
- Dll4 (delta like canonical Notch ligand 4): involved in, ISO

Further genes annotated to more specific terms (6):
- Dmrt3 (doublesex and mab-3 related transcription factor 3)
- Lhx3 (LIM homeobox 3)
- Shh (sonic hedgehog signaling molecule)
- Sox1 (SRY-box transcription factor 1)
- Dbx1 (developing brain homeobox 1)
- Nkx2-2 (NK2 homeobox 2)
